progressive familial intrahepatic cholestasis type 3
Homo sapiens, GenCC gene-disease validity submissions

Identifier: MONDO:0011214

Genes (1):
- ABCB4 (ATP binding cassette subfamily B member 4): definitive (autosomal recessive, ClinGen) PMID:7734012 PMID:7977654; strong (autosomal recessive, Labcorp Genetics (formerly Invitae)) PMID:17726488 PMID:25755532; supportive (autosomal recessive, Orphanet) PMID:17726488 PMID:21119540; strong (autosomal recessive, PanelApp Australia) PMID:9419367 PMID:11313315
